microRNA set: phosphatidylinositol-4-phosphate binding (GO:0070273)
Species: Mus musculus
Database: miEAA, GO Annotations indirect mature

microRNAs (62):
- mmu-let-7b-5p
- mmu-miR-10a-5p
- mmu-miR-10b-5p
- mmu-miR-1192
- mmu-miR-1194
- mmu-miR-1195
- mmu-miR-1199-5p
- mmu-miR-124-3p
- mmu-miR-129-5p
- mmu-miR-136-5p
- mmu-miR-139-5p
- mmu-miR-149-5p
- mmu-miR-15a-5p
- mmu-miR-1903
- mmu-miR-190a-5p
- mmu-miR-1912-3p
- mmu-miR-1928
- mmu-miR-1931
- mmu-miR-203-3p
- mmu-miR-204-5p
- mmu-miR-211-5p
- mmu-miR-221-3p
- mmu-miR-222-3p
- mmu-miR-223-3p
- mmu-miR-24-3p
- mmu-miR-26a-5p
- mmu-miR-298-5p
- mmu-miR-3064-3p
- mmu-miR-3065-5p
- mmu-miR-3089-5p
- mmu-miR-30e-5p
- mmu-miR-3108-5p
- mmu-miR-324-3p
- mmu-miR-339-5p
- mmu-miR-340-5p
- mmu-miR-343
- mmu-miR-344d-3p
- mmu-miR-344e-3p
- mmu-miR-3473c
- mmu-miR-34b-5p
- mmu-miR-369-3p
- mmu-miR-374b-5p
- mmu-miR-376c-3p
- mmu-miR-3961
- mmu-miR-410-3p
- mmu-miR-425-5p
- mmu-miR-495-3p
- mmu-miR-509-5p
- mmu-miR-5135
- mmu-miR-665-3p
- mmu-miR-669f-3p
- mmu-miR-693-5p
- mmu-miR-694
- mmu-miR-706
- mmu-miR-709
- mmu-miR-742-3p
- mmu-miR-758-3p
- mmu-miR-7a-5p
- mmu-miR-7b-5p
- mmu-miR-876-5p
- mmu-miR-880-3p
- mmu-miR-9-5p
